# nucleus (part 1 of 2)

Organism: Homo sapiens
Source: Harmonizome dataset COMPARTMENTS Experimental Protein Localization Evidence Scores
Set type: cellular component
Association: protein-cellular component associations by integrating evidence from experimental studies
Measurement: association by data aggregation

A membrane-bounded organelle of eukaryotic cells in which chromosomes are housed and replicated. In most cells, the nucleus contains all of the cell's chromosomes except the organellar chromosomes, and is the site of RNA synthesis and processing. In some species, or in specialized cell types, RNA metabolism or DNA replication may be absent. (Gene Ontology, GO_0005634)

Genes (3961):
RRP1, NASP, HNRNPM, SRRM1, RPA2, SLTM, NOLC1, RRP1B, SCAF4, THRAP3, SON, KHDRBS1, SF3A1, NR1D2, SAFB, SMARCC1, HDGF, SNW1, GPKOW, KRI1, HNRNPK, HNRNPC, HBP1, GATAD2A, HDAC1,
CFAP410, SARNP, CMTM2, BARHL2, KIF4B, KIF4A, PRPF4, TMPO, NOP58, JUN, NONO, TKT, RALY, HNRNPUL1, NELFA, PRPF19, TPR, NUMA1, UTP6, SP1, CREB1, API5, DDX21, PRPF40A, RECQL,
MTA2, KIF20A, PPP1R8, EBNA1BP2, SCAF8, KHSRP, HP1BP3, LUC7L3, MCM4, SART1, DDX42, QRICH1, RBM12, SOX9, DNMT3A, ARGLU1, CCNT1, PPM1G, ATF7IP, CFAP97, PDS5A, PDS5B, ADPRS, TCOF1, ITGAE,
PHACTR3, RAD9A, ERGIC1, KRR1, ZNF830, DENND2B, ST7, FUBP1, OBSCN, SORBS2, BCLAF1, PCNA, PCNP, ILF2, PCSK7, PPP1R13B, XRCC1, BPNT1, KLHDC3, SLC35F4, ZNF655, ZNF384, RIMKLA, MPHOSPH10, ANAPC2,
RFC2, TRIM8, DCXR, SMARCC2, RIF1, HNRNPA0, CTSB, EMD, TMEM94, UBA3, UBA1, PHF20, POGZ, IP6K1, NFKBIE, SUPT5H, ZNF519, ZNF514, NDE1, PLPBP, SCO1, BCORL1, DBR1, RBM26, RBM27,
RBM25, RBM22, EPHA6, SRSF11, GFM2, USP36, HNRNPR, PDHX, PPHLN1, UBTF, CDCA2, GLO1, EPG5, WAPL, PCM1, RTRAF, TUT4, PHF3, BMS1, DOCK2, PPP1R14A, FOS, LTA4H, NUP153, MAPK1,
SYAP1, CCDC181, GPRIN2, RAB29, BUB3, USF3, VHL, WDR3, ACOD1, ATP6V1E1, DDI2, RFC5, CBX5, ERCC3, ERCC5, ARG1, ABL1, HNRNPD, CTBP1, RPS6KB1, POLR3E, POLR3B, POLR3C, SCRN2, CALHM3,
TMEM69, IGFALS, ZNF544, RARS1, CCAR1, NOP14, CDHR3, NOP53, ZNF789, CNKSR3, TBC1D12, CACTIN, UHRF2, KNL1, FAM50A, AAMDC, KLHL7, SYNE2, PSMD4, PSMD7, TCEANC, HDAC2, HDAC9, CEBPE, RARG,
RSL1D1, ODF2L, ZC3H14, ZC3H18, DHX9, NOP2, MUS81, PLRG1, ADNP, PUM3, SECISBP2L, ZNF3, BRD1, ZSCAN1, SUPT20H, SRRM2, ARHGAP28, SCAF11, H3-3A, LRRC41, FNDC1, PWWP2B, ODAD3, CITED2, NANS,
CGRRF1, RPA1, REC8, NCAPG2, FOXP1, YAF2, VCF2, CCDC59, FBXO38, ACBD5, WDHD1, SKAP2, LMNB1, MEPCE, FUS, SMARCE1, SPATA32, PRP4K, ZNF470, FRS3, TAF7, TAF5, TAF1, PDCD11, CFAP95,
WDR77, PRPF8, TARBP1, PSPC1, PTPA, EXOSC9, NOC2L, IFI16, TFIP11, SUN2, H3C10, USP22, CARD8, PARN, DDX5, DDX1, ZNF217, NIFK, RAD21, JPH4, ARMCX3, NOP56, LTAP1, PIN1, ZC3H4,
NUP88, APOL6, TESK2, H3-4, PTBP1, RCC1, FOXP3, DNAJB4, C10orf95, AKAP8L, PSMA5, UBR2, ZNF821, ZNF317, MCRS1, EIF3F, DIDO1, POLR1F, RBM8A, TTF1, CDC27, CDC26, BICRAL, ESF1, TARDBP,
IFT54, CSTF2, SYMPK, PRCC, ACAP2, WDR27, KIF1C, NSFL1C, BOD1L1, XPO5, MSL1, TBL3, MED8, TET2, AXIN2, SMARCB1, OGFOD2, POLR1A, SUGP1, EEF1AKMT3, PFKFB3, SETD5, RRM2B, TP53, RBFOX2,
FBXL4, SERHL2, EXOC4, SSH3, ANKRD40, RBM33, RBM38, MCMBP, FAM9B, TMEM39A, HIC2, EFNB2, MRM2, IBTK, RAD51, INTS6, INTS4, INTS8, SURF2, SURF6, CCDC136, BDNF, KDM5D, ETV4, CPLANE2,
CDR2, GOLIM4, MLF2, KIAA1191, VCP, PBX1, CHD1L, TSHZ1, WRAP53, CEP126, MCPH1, BRF2, RRP15, CMTR1, GINM1, SPEN, GNAS, RNF6, RNF2, ZNF695, RUVBL1, TIMMDC1, NUDT15, TBC1D22B, NKTR,
BRCA2, SUSD6, GTPBP4, PLK4, SMS, PCGF5, SGTA, HMGN3, CPSF6, ZNF354B, WWTR1, SGO2, GABPA, CIC, MTA1, BACH1, RPS6KA2, RPUSD3, CTDP1, NLRP10, SMCR8, ZSCAN20, EIF4G2, ABHD14A, KIF20B,
MKI67, ATF1, ATF2, SNRNP27, WRNIP1, DNTTIP2, GADL1, FGFR4, MKX, HIBADH, HDIP1, KATNIP, TNFAIP1, ARHGEF10, RBM6, RBM5, MRE11, ALPK2, ARHGAP11A, EP300, PPP4R3A, MED12, RAF1, HEXIM1, CDC45,
MEF2D, PQBP1, GARIN2, OGG1, FAM174C, RNF44, NCOR2, NCOR1, PSMC6, ZNF800, MATR3, MCM7, MCM6, MCM2, WTAP, C8orf48, NIBAN2, SNRPA1, USF1, TBX19, TCF7L2, LINC02693, BLZF1, TNKS, BKGD,
QKI, RAMAC, FIRRM, CRBN, SPATA31F1, SRFBP1, YOD1, FLYWCH1, H2AC8, CELF1, GNL2, GLYR1, PALB2, NSMAF, BPGM, CEP63, TRIP4, NPM1, ESS2, BYSL, WDR81, USP24, TERF2IP, C1orf56, ZNF507,
RACGAP1, ZBTB2, CARD17P, CUL4B, HMGXB3, ZCCHC8, ZCCHC7, ARID3B, FNBP1, FNBP4, NR3C1, RBM10, RBM17, RBM15, RBBP6, SOX6, TGOLN2, ARHGEF40, CRTC2, CD2, RAD23B, RCOR1, EIF2B2, MYBL1, MYBL2,
SRSF7, SRSF6, PLPP4, ZNF326, PIGY, ATG2B, AKAP4, AKAP8, DNAJC8, MECP2, NUCLEOLIN, DPF2, GMEB1, ZRANB3, ZRANB2, SNRPA, PRKAG2, DNAI1, U2AF1, U2AF2, ACTL9, RALGPS2, MIER1, PPP2R5D, CAPN14,
SYNJ2, CDX2, POMP, MBD4, REXO1, ZNF280A, ZBTB11, SERTAD2, SERTAD4, FOSL2, FBXO44, AGA, SUB1, FCER2, MEOX1, POLR2F, POLR2A, ITFG1, SIN3A, TAB3, TAB1, SIM2, ICE2, PPIL2, YJU2,
GPATCH1, MORF4L2, TBL1XR1, UBXN7, ANLN, SF3A3, RANBP3, PLCB3, COG6, PAK1IP1, MNAT1, OSCP1, RNF20, RNMT, TCF20, PSME3, CDKN2A, CYP4V2, XRN2, KIAA0586, THOC1, WIPF2, RBM48, GINS3, SPAG7,
SAMD15, POLR1G, FMR1NB, DDX18, MSH6, PM20D2, GPR132, RESF1, LRRC71, SFPQ, WBP11, RFXANK, MYO18A, SMC5, TXNRD1, MCM3, COASY, CDKL5, CDKL3, TOR1AIP1, ANAPC11, HADH, MRPS30, TAF15, NKAP,
CLOCK, KAT6A, SPATA20, ACTL6B, HSPA6, LIFR, KHDC4, PES1, SEPHS1, PAPOLA, ZSCAN30, FSAF1, ZMYM3, GTF2I, NUP35, CREBBP, SF3B1, SF3B2, NSMCE4A, CWC25, UQCC4, KRT80, CCDC137, RSBN1L, RAD17,
UBN2, CC2D1A, BCL11A, C9orf78, BRIX1, ARID1A, MRTFB, EIF4H, KNOP1, HTATSF1, ALDOB, ZNF76, CPS1, PHF20L1, NSRP1, ITGA5, ITGA7, UFSP2, INKA2, RLF, CPEB4, OPA3, AAAS, SAGE1, AAGAB,
ITGA2B, PHACTR2, OGFR, ERGIC2, ERGIC3, SPG21, GSDMA, FBXL14, OIP5, PTPN18, PTPN14, LYAR, FOXS1, CHMP7, CHMP5, TDG, LRRC27, LRRC23, LRRC20, FBXL9P, LPCAT1, CCDC174, CCDC175, SEC61A1, ETHE1,
KDM1A, KDM1B, BTG2, BTG1, GGA1, PSMB7, PSMB5, PSMB2, TRIML2, NACC1, EVI2B, FOXN2, PIMREG, SYCE1, TP53I3, ZNF839, SLC17A9, COBLL1, HOXB13, PPP3CA, GPATCH2, MTARC2, BRIP1, TTC28, TTC24,
TTC27, MCL1, SORBS1, SORBS3, ODC1, FKBP14, FKBP15, FBXO11, CCDC71, STEEP1, RADX, UNC5C, MAP1S, SDR42E1, ACSS2, ZBTB7B, DKK1, DNPH1, UFD1, ILF3, DENND2D, PPP1R26, LMX1A, ZCCHC24, TGS1,
ANKS1A, NDEL1, SP140L, TC2N, FAM151A, CDC34, PGLS, CCNA2, DYNC1I2, PYY, LAMB1, LAMB3, MPHOSPH8, MPHOSPH6, ASTN2, MGA, SAMD4A, RSRC1, RSRC2, ARHGAP40, NUP107, CDC42EP3, TESC, IL24, CLINT1,
ADCY3, CLBA1, XRCC5, XRCC4, XRCC6, MEIS3, MEIS2, MEIS1, ELAC2, MACROH2A2, OPTN, LHPP, REG1A, REG1B, OSR1, BCL6, BCL3, NPEPL1, SERPINB1, FAM76B, EXD3, ELP2, SPRYD4, KLHDC4, HDDC2,
HDDC3, SPATA12, C11ORF48, CSTPP1, HFE, ZNF213, RIN2, PDCL, MMS19, ZNF419, ZNF415, POU4F3, ACTN2, ACTN1, ACTN4, EZR, HEMK2, GPR157, ARB2A, GSTZ1, CRYZL1, NAT9, KYAT1, TSPAN15, TMUB1,
SYNCRIP, ALG8, PDXK, ALG2, RDM1, KLHL17, KLHL18, MEAF6, NOTCH3, RAPGEF1, SNRPD3, PC, PIERCE1, CAPS2, ADIPOR2, MARK3, EFCAB13, EFCAB14, WDR13, WDR12, WDR17, WDR18, FAM204A, SPMIP3, APEH,
NKX6-1, KCTD10, KCTD17, SLC25A30, CHMP6, EEIG2, AGPS, C8orf33, C3orf62, NSD2, EDC4, ATXN3L, ANAPC5, ANAPC7, PSMD14, PSMD10, PSMD13, RTF2, NMI, LEUTX, EXOSC10, MOB2, NHSL3, ZFHX4, PABIR2,
DHX40, TRIM3, TRIM5, TRIM7, NUP62, SIPA1, NFYB, NLE1, SKIL, CYTH1, CYTH3, DPH3, SPAST, TAF4B, DCT, AEN, EIF4EBP1, YBEY, INTS11, RILPL1, C16orf46, LYPD5, RGS7, CDK2AP2, MRPS9,
FAT3, PLCD3, H1-4, H1-2, SOS2, SOS1, CAB39, GTF2H1, ALDH1B1, RYK, BLOC1S6, SLC38A7, SLC38A9, YBX1, NCOA3, NCOA6, NCOA7, NCOA5, SREK1, ERG, CBLL1, ERH, RTL5, DEXI, IDI1,
IPMK, UBXN10, UBXN11, FCHSD1, FCHSD2, FANCG, FANCE, FANCL, HOXA3, HOXA2, LIAS, ATP10D, TPI1, CTSH, CTSA, CTSV, AFF4, PWP2, PWP1, PHF23, RPAIN, GLUL, PNO1, GPR61, RPAP2,
POGK, PRUNE2, ACOT13, BLTP2, DLX5, GATAD1, TP63, PYGO1, PYGO2, FERMT2, DNAAF10, WDR91, USP6NL, RHBDD2, RPL7A, ZNF512, ZNF516, HNMT, TSPYL4, TSPYL2, VWF, GARRE1, B4GALNT4, C18orf32, FOXP4,
UBL4A, KIFC2, PROS1, HS6ST1, HS6ST2, INTS10, TXN2, AGAP2, YWHAH, ROCK2, LRRC7, PLD1, PLD2, RRP8, DOCK1, ZNF75D, TSLIG3B, SCUBE2, PPIG, PPID, PPIB, FGF1, CAMSAP1, DCPS, PTHLH,
TPPP3, ANKRD52, ANKRD50, KBTBD7, KBTBD4, KBTBD2, FAM91A1, RBM23, RBM28, ARL3, ARL2, ARL6, TSR2, NECTIN1, NECTIN3, RWDD2A, SLC4A3, SLC4A2, DCTN3, DCTN6, KCMF1, BROX, IGSF3, SLC37A1, KCNA10,
NRDE2, SPTY2D1, CASD1, RNASEH2A, RNASEH2B, NEIL1, AHI1, RAD54L, ABCB1, ABCB8, SNRNP200, GADD45B, ZNF276, ZNF275, ZNF274, CTXN1, MAML2, MAML1, PRR33, SHFL, MKNK2, LRP4, STIM2, MAP2, CAMLG,
PTPN23, FANK1, ANKMY1, TBX2, SUPT4H1, EED, MAPKAPK5, MAPKAPK2, LRRC14, LRRC10, EXOC3-AS1, SGF29, CCDC106, AP5Z1, NTMT2, KDM2A, TSLIG2, WDCP, C2orf42, FOXM1, GDAP1, FAHD1, ILDR2, GATD1, CDCA7,
CDCA5, CDCA8, RSF1, SPRED1, SPRED2, RELB, COPS8, COPS2, COPS6, COPS4, COPS5, ZNF592, ZNF593, ZNF599, FAM135A, IGF2, FBXL20, SSB, TEX15, THYN1, NTF3, UGDH, CXADR, SLC75A1, TTC13,
EPGN, SLC31A2, EGR1, DALRD3, PTDSS1, PTDSS2, CNTD1, ZEB1, OBSL1, FBXO43, FBXO42, SFRP5, EPCAM, TCEAL9, WBP4, KLK10, MORF4, C8orf82, MRPL17, MRPL18, SNCB, RNF126, RNF125, GPN3, NBN,
NFKB1, NFKB2, SIAH1, PDZRN3, DDX24, DENND1C, DENND1B, DENND1A, DIS3, BAP1, ZCCHC10, RTL4, FBH1, FBXW10B, PTGR1, TACO1, CEP112, FZD10, MRI1, MAPK1IP1L, DSE, SLC22A23, ZNF83, SCARF2, TRPC4AP,
CCDC77, IMMP2L, NFATC2, SRRT, PVR, FAM219B, NRIP1, CDKN2AIP, CHERP, HELQ, MYADM, TEKT2, SAFB2, SEC14L1, UPF1, IL18, IL15, ABHD12B, ZDHHC23, AKR1B1, MS4A8, ZNF140, DNTT, ZNF146, MAGOH,
SOD1, PKIG, TYSND1, LIAT1, ZFTRAF1, NUP155, MAPK3, MAPK6, THNSL1, ZC3HC1, SYNPO, MBTD1, CTCF, ZNF426, ZNF428, NEDD8, P2RY11, SFR1, DAB2, CSRNP1, BUB1, OGT, C19orf44, XK, ANKFN1,
COQ5, FCHO1, PNPO, CLDND1, PHF6, PHF7, PHF2, RABAC1, C2CD4B, RPS26, RPS23, ATRX, CHMP1A, C22orf46P, TTC9C, NOSIP, SNAPC5, TNFRSF10A, ZFP14, CAGE1, PROCR, KIF3B, KIF3C, STAMBP, EMP2,
TMSB4X, SVBP, CCDC22, KCTD20, CIAO2B, CEBPZ, BCLAF3, WDR7, WDR4, DIAPH3, SNX33, SNX32, TRIM52, CCNDBP1, HSD17B1, ALDH3B1, PSKH1, TNFRSF21, SLC29A2, SLC29A1, GNL3L, RFC4, RFC1, CBX8, CBX7,
CBX4, CBX3, CBX2, SHOC2, ERCC1, ERCC4, KDF1, MRPS15, MRPS14, TMEM131L, PFKL, PRIMPOL, CLEC4G, CTTNBP2NL, KLHDC10, FASTK, B9D1, PAGE1, RPP25L, CKAP4, CKAP5, BCL2L1, FAM193B, AFAP1L1, SLAIN2,
CPA4, PHAF1, ARG2, ABL2, BAIAP2L1, TADA1, TADA3, CD55, SRP54, KDM8, SRA1, SPATA2, SPATA7, MFSD11, GTF3C1, MFSD12, GAR1, GART, GARS1, FRAT2, SIGIRR, MTIF3, MIDEAS, AKNAD1, FAM20C,
AGGF1, EEA1, NIPAL3, CHID1, AHCTF1, ARL2BP, CHM, KXD1, ABTB1, ABTB2, CIPC, BUD13, OTUB1, NPTN, DCAF7, DCAF4, CNTNAP1, POLR3F, POLR3G, POLR3K, POLR3H, DNMT1, MTPAP, FOXJ2, CDK11A,
TMEM205, HMGCS1, KIAA1328, MPND, DVL2, EEF1D, RPL8, RPL9, RPL4, RPL5, RPL3, FEN1, TMEM65, TMEM68, UGT8, ZNF628, ZNF622, APAF1, BRWD3, ACVR1, OARD1, ZSCAN16, WDR41, PTF1A, C5orf22,
C5orf24, MKRN1, MKRN3, MKRN2, C1orf159, KIF21A, PRKD3, KLF5, KLF4, KLF9, REST, SFSWAP, POU1F1, VPS25, ZNF540, ZNF543, ZNF549, RARB, PHGDH, PTGES3, TIGD4, MRPS18C, MTREX, DNAJC17, EPRS1,
EDF1, SUPT16H, SCML2, SCML1, KIAA0319L, EVX2, PRAMEF12, PCNX4, METRN, ZMIZ2, RNFT1, MFHAS1, DHX15, DGCR8, ZNF787, ZNF786, RPP40, SMIM20, UBE3B, UBE3C, UBE3A, MTFR2, GLOD4, GCH1, TBC1D19,
TBC1D13, AUTS2, ELP1, ZBED4, DKC1, MXI1, SCFD1, FAM222A, FAM222B, MEN1, OTUD7A, OTUD7B, TTI2, AHR, QSOX2, QNG1, KIF9, LAPTM4B, IFI44, EVA1C, PALM, GPBP1, ANKRD13C-DT, DSCC1, PRSS8,
RB1, MAT2A, PXMP4, COPS9, KLRB1, BTNL8, RACK1, FHL2, RAD51B, TYMSOS, TP53BP1, ARHGAP42, GLRX2, GLRX3, PIH1D2, S100A11, S100A13, S100A12, KLHL8, MAMDC4, TCTN1, SYNE1, UBQLN1, UBQLN4, ULK4,
TNR, STK11, GRB14, BMAL1, HEATR5B, ARNT2, MYBBP1A, EFCAB7, RAD51AP1, PSMD8, PSMD1, PSMD3, PSMD2, COPS7B, SPIRE1, SPIRE2, RABGGTA, KDM7A, ADCY7, CEP350, YEATS2, RAD54L2, GANC, HDAC5, KIAA1549L,
CDT1, TRAPPC11, TRAPPC13, CSTA, SRCAP, CEBPB, CEBPG, ATP2C1, CERS5, CERS2, CERS3, MAN1A2, PRDM4, ZFAND2B, SYN1, MALT1, AHDC1, EDN1, NOL4L, STON2, RGS14, RGS10, UTP3, TEX47, VANGL1,
PLAA, PMM1, ZNF701, ZNF707, RNF111, DHX8, XPC, NSL1, DENND4B, PHLDA2, TIPRL, SMAD7, GOLPH3L, SMAD1, ERICH1, TCEA2, TCEA1, CUEDC1, CUEDC2, PNN, CNPY3, RFX7, RFX3, TMEM179B, TARS2,
ZNF2, ZNF8, CDC5L, NSUN5, BRDT, BRD8, BRD9, BRD4, ZSCAN9, ZSCAN2, DNAJB14, VILL, ATOSA, ATOSB, CFAP36, AKIRIN1, OLR1, TM2D2, TM2D3, OGFRL1, RSBN1, ARHGAP23, ARHGAP22, ARHGAP29, C14orf93,
ZNF133, ZNF134, VWDE, DAZL, MAU2, UBFD1, KIAA1549, LRRC40, LRRC42, LRRC47, FNDC9, PWWP2A, CCDC150, PCED1A, PALM3, FCF1, ATP6V0A1, LLGL1, NANP, LMNA, BDH1, SPG11, MARCKS, TMEM109, SLC38A12,
STAT6, COIL, CCM2, HLTF, KRT7, DACT1, TMCC1, TFAP2A, TFAP2C, TFAP2B, SAMHD1, CRABP2, CHMP2B, RREB1, PHC1, PHC3, PHC2, ZNF367, GRK3, THAP12, VAX1, PYCARD, EIF5A2, EDNRA, SAP130,
VCF1, CCDC51, CCDC57, MIX23, NUFIP1, FBXO34, FBXO33, ALAS1, KIAA0513, CDCA7L, APBA2, MORC2, MORC4, GPATCH2L, RAI1, LGALS3BP, MAGEF1, DFFA, MRPL40, MRPL44, NEK4, NEK8, DHPS, LAGE3, IMPACT,
AURKB, ACADVL, MRPS26, MRPS23, ZHX2, MEMO1, ZNHIT3, ZNHIT1, ZNHIT6, NFS1, FBXL3, LRP5L, GBA2, ERMN, ATP5PD, MAGEA11, CLP1, DTWD1, CPE, HHIP, ZFP69B, SPATS2L, NGFR, SUFU, CMTM3,
CMTM1, SIPA1L3, DIABLO, SMYD4, TRDMT1, CLK2, CLK3, TMEM150A, MTO1, OMG, C11orf68, JHY, HSF1, KPNA6, KPNA3, KPNA2, KPNA1, MTCL2, DOHH, PPP2R1B, ZMYND11, KRTAP25-1, PBXIP1, LIG4, NAV3,
NAV2, LIG1, LIG3, MRM3, ZKSCAN1, TMEM182, TMEM187, TAF4, FNIP2, PDCD7, PDCD4, RIOX2, ARFGEF1, ARFGEF2, ITPRID2, ZNF674, ZNF672, ZNF670, ACLY, MGST2, LSR, LIN28A, FOXO1, ANGEL2, DHRS7B,
WDR75, WDR74, PRPF3, PRPF6, ZFP69, ZFP64, ZFP62, C5orf15, CALML5, CALML4, CREM, RELCH, PCIF1, RABL3, PACRGL, RUFY2, TRIM24, TRIM25, TRIM21, TRIM22, PPDPF, DNAJC28, BAG1, UTP11, RAP1GAP2,
ECM1, NAP1L4, ABHD2, ABHD3, AKAP11, GTF3A, AGO4, FAM120B, MAPK12, FZD3, ASH1L, USO1, PICK1, MRTO4, NUP43, TARBP2, PPCS, TBC1D20, ZNF382, WDFY3, ANKRD37, SLF1, ANKRD39, AK9, AK1,
TBCB, TBCA, EXOSC1, TULP3, INCENP, SKP2, SEC11C, OMA1, PCYT1A, PRRX1, TNRC6A, ERP29, ARHGEF2, ADIRF, BMP2K, MAEA, CACFD1, FAM53A, SLC7A5, SLC9B2, IPO8, IPO9, IPO4, IPO5, STOX1,
GABPB2, GABPB1, FADS3, CMPK1, CMPK2, PLOD1, ALDH6A1, NR2E1, JPH1, SLITRK5, PIK3C2A, LDAH, CEP70, DLG3, GREB1L, PELO, POTEJ, POTEI, POTEF, ARMCX6, ARMCX5, ARMCX4, CGGBP1, SF1, VPS9D1,
PAFAH1B2, STARD13, STARD9, BLVRB, CERCAM, SHLD2, NAE1, PUS1, ETS1, CHRM1, MMP9, NGDN, IRF2BP2, IRF2BP1, IRF2BPL, USP38, SHMT1, USP37, SAAL1, BLTP3A, UBAP2L, TNRC18, ZNF532, QSER1, NPAS3,
NPAS2, SNRNP40, PURB, C18orf54, FSTL5, FSTL3, GSK3A, GSK3B, MSTO1, ZBTB1, AKR1A1, RNF220, MED31, CASC3, TMX4, TMX1, DAZAP1, CDC42SE2, APRT, PUM2, RAD1, ZC3H8, ZC3H3, CIAO2A, APOL2,
DDX10, RPP14, URGCP, SMAGP, C4orf33, CEP170, MXD1, DUT, RPRD1A, CIAO1, TRPM4, TRPM7, TRPM2, PARP1, EPN2, MIS18A, CD83, BNIP3L, ZBED5, ZBED8, SCAND3, GALNT11, LIMK1, PTBP2, CACNA2D3,
MYG1, PIK3R3, TICAM1, CGN, SLC71A2, CECR2, ARL6IP6, ARL6IP4, UBOX5, DGAT1, GRAP2, GATAD2B, SZT2, CHAF1B, SYTL5, SYTL4, SYTL3, SYTL2, MTRR, IFT38, MSL3, DNAJB2, ECD, CIB2, CIB1,
EVC, LRRC39, MFN1, TJAP1, THEM6, PTPN6, PTPN4, C10orf90, AGBL3, EVI5L, PSMA1, SLC7A6OS, SYNRG, GUCD1, AGPAT5, AGPAT4, FOXO3, ANGEL1, UBR3, UBR1, UBR5, UBR4, CCNC, CCNH, CCNK,
NCKAP5, CDC25B, CDC25A, LRIG2, A1CF, PIAS4, TEX35, PIF1, SMG6, SMG8, GRWD1, SLC66A2, IFNE, GMIP, CAPZB, GLMN, GSTO2, GSTO1, TTC33, TTC32, TTC31, SKIC3, TTC36, GEMIN8, GEMIN5,
KRABD3, MLKL, KIF18B, TGM2, EIF3I, EIF3L, EIF3A, EIF3B, EIF3E, NOL11, BARD1, TUBD1, DBF4B, DNAJB9, DNAJB6, RNF141, RNF145, RNF146, NENF, SAE1, NTAN1, INPP5J, VPS37C, VPS37A, HOMEZ,
CASK, ADAM22, CBR3, ANXA1, ANXA5, CPT2, PFAS, PMS1, PMS2, OSER1, SLC19A2, MED12L, NXF1, PGM3, CDC20, TAS2R42, KCTD6, SLC38A10, PXN, ZC3HAV1L, UPF3A, MMP15, MMACHC, TSC1, ALG14,
RIOK1, IL32, IL33, HMBOX1, ERAP1, DDX52, DDX50, DDX51, DDX55, DNAH6, DNAH5, HSD17B10, FAAP100, GNB5, CKAP2L, GTF2A1, IL18BP, RPE, CSTF3, BPTF, SOX30, CLNK, CDC14B, CDC14A, SS18L2
